Organism: Homo sapiens
Source: DisGeNET, all sources
Class: Neoplastic Process

Score 0.1 to 0.3 (2):
CAMTA1, WWTR1

Score below 0.1, mostly text-mined (27):
TFE3, YAP1, CD34, ERG, FOSB, MYC, PECAM1, PGF, VEGFA, ALK, CAV1, ETV4, EWSR1, FLI1, FLII, FLT4, NR6A1, KDR, MDM2, PHF1, ROS1, SST, TP53, EFS, CIC,
SMUG1, INTU

Disease: Epithelioid hemangioendothelioma, malignant
UMLS: C0334538
